Organism: Rattus norvegicus
Source: Gene Ontology annotations
Aspect: molecular function
Evidence codes: IBA biological aspect of ancestor; ISO sequence orthology; ISS sequence or structural similarity

Genes annotated directly (2):
- Abcg4 (ATP binding cassette subfamily G member 4): enables, ISS; IBA; ISO
- Abcg1 (ATP binding cassette subfamily G member 1): enables, ISO

GO term: ABC-type sterol transporter activity
Enables the transfer of a solute or solutes from one side of a membrane to the other according to the reaction: ATP + H2O + sterol(in) = ADP + phosphate + sterol(out).
Identifier: GO:0034041
Parent terms: is a ATPase-coupled lipid transmembrane transporter activity; is a ABC-type transporter activity
